Organism: Macaca mulatta
Source: Gene Ontology annotations
Aspect: biological process
Evidence codes: IEA electronic annotation

Genes annotated directly (3):
- SLC22A16 (solute carrier family 22 member 16): involved in, IEA
- SLC22A5 (solute carrier family 22 member 5): involved in, IEA
- SLC22A4 (solute carrier family 22 member 4): involved in, IEA

Further genes annotated to more specific terms (5):
PDZK1 SLC16A9 SLC22A1 SLC25A20 SLC6A14

GO term: carnitine transport
The directed movement of carnitine into, out of or within a cell, or between cells, by means of some agent such as a transporter or pore. Carnitine is a compound that participates in the transfer of acyl groups across the inner mitochondrial membrane.
Identifier: GO:0015879
Synonyms: vitamin Bt transport
Parent terms: is a amino-acid betaine transport
Child terms with annotated genes: (R)-carnitine transport (3); carnitine transmembrane transport (8)
